PMC11588066-pnas.2410331121.sapp.pdf-149-ZBTB1_ZBTB1
Homo sapiens, Harmonizome dataset Rummagene Transcription Factor Associations 2026

Study: PMC11588066
Set type: transcription factor
Association: gene-transcription factor associations from automated text-mining of biomedical literature
Measurement: association by text-mining

Genes (44):
- CARF (calcium responsive transcription factor)
- CBFB (core-binding factor subunit beta)
- CCDC102B (coiled-coil domain containing 102B)
- CCDC14 (coiled-coil domain containing 14)
- CCNB1IP1 (cyclin B1 interacting protein 1)
- CFAP69 (cilia and flagella associated protein 69)
- CYB5B (cytochrome b5 type B)
- DPYSL3 (dihydropyrimidinase like 3)
- DRAM2 (DNA damage regulated autophagy modulator 2)
- DRC1 (dynein regulatory complex subunit 1)
- ELP4 (elongator acetyltransferase complex subunit 4)
- EXTL2 (exostosin like glycosyltransferase 2)
- FAM227A (family with sequence similarity 227 member A)
- FDFT1 (farnesyl-diphosphate farnesyltransferase 1)
- FEZ1 (fasciculation and elongation protein zeta 1)
- FZD3 (frizzled class receptor 3)
- GSAP (gamma-secretase activating protein)
- HHAT (hedgehog acyltransferase)
- IFT88 (intraflagellar transport 88)
- IQCH (IQ motif containing H)
- LPIN2 (lipin 2)
- LRP1 (LDL receptor related protein 1)
- MKLN1 (muskelin 1)
- MRPS27 (mitochondrial ribosomal protein S27)
- NCKAP1 (NCK associated protein 1)
- OTUD7B (OTU deubiquitinase 7B)
- PCBD2 (pterin-4 alpha-carbinolamine dehydratase 2)
- PDZRN4 (PDZ domain containing ring finger 4)
- PLXDC2 (plexin domain containing 2)
- PTP4A2 (protein tyrosine phosphatase 4A2)
- RBM12B (RNA binding motif protein 12B)
- RBMS2 (RNA binding motif single stranded interacting protein 2)
- RHBDD1 (rhomboid domain containing 1)
- RPL30 (ribosomal protein L30)
- RPS29 (ribosomal protein S29)
- SCP2 (sterol carrier protein 2)
- SHOC1 (shortage in chiasmata 1)
- SLC10A7 (solute carrier family 10 member 7)
- SMAD5 (SMAD family member 5)
- STK17A (serine/threonine kinase 17a)
- STXBP3 (syntaxin binding protein 3)
- TMEM254 (transmembrane protein 254)
- UBE3B (ubiquitin protein ligase E3B)
- XRCC4 (X-ray repair cross complementing 4)
